Organism: Homo sapiens
Source: Enrichr library GO Cellular Component 2026
Set type: genes annotated to a Gene Ontology cellular component
Resource: http://www.geneontology.org/

Genes (108):
ABCB6, ABHD6, ANXA2, ANXA6, ANXA8, ATP10B, ATP13A2, ATP13A3, ATP13A4, ATP13A5, B2M, BAIAP3, CD63, CD68, CDC50A, CDIP1, CHMP1A, CHMP1B, CHMP2A, CHMP2B, CHMP3, CHMP4A, CHMP4B, CHMP4C, CHMP5,
CHMP6, CHMP7, CYB561A3, DYSF, ENTREP1, FIG4, GOSR2, GPR65, HLA-DMA, HLA-DMB, HLA-DOA, HLA-DOB, HLA-DPA1, HLA-DPB1, HLA-DQA1, HLA-DQA2, HLA-DQB1, HLA-DQB2, HLA-DRA, HLA-DRB1, HLA-DRB3, HLA-DRB4, HLA-DRB5, IFITM2, KCNK6,
LAMP1, LAMP2, LAMP3, LAMP5, LAMTOR1, LAMTOR2, LAMTOR3, LAMTOR4, LAMTOR5, LAPTM4A, LAPTM4B, LITAF, LITAFD, MARCHF1, MARCHF8, MR1, MREG, MTMR4, MYOF, NPC1, NSG2, PIKFYVE, PIP4P1, PIP4P2, PLD3,
PMEL, RAB27A, RAB27B, RAB7A, RAB7B, RMC1, RNF13, SCARB2, SLC11A1, SLC11A2, SLC29A3, SLC31A2, SLC39A14, SLC9A6, SLC9A8, SLC9A9, SNF8, SPAAR, STARD3, STARD3NL, STX11, TMEM9, UBXN6, VAC14, VAMP7,
VAMP8, VPS36, VPS39, VPS41, VTI1A, VTI1B, WDR81, WDR91

Gene list: Late Endosome Membrane (GO:0031902)
